Organism: Mus musculus
Source: Gene Ontology annotations
Aspect: biological process
Evidence codes: IEA electronic annotation; IMP mutant phenotype; ISO sequence orthology; ISS sequence or structural similarity

Genes annotated directly (10):
- Smpd3 (sphingomyelin phosphodiesterase 3, neutral): involved in, ISO
- Slc18a1 (solute carrier family 18 (vesicular monoamine), member 1): involved in, ISO
- Slc18a2 (solute carrier family 18 (vesicular monoamine), member 2): involved in, ISO
- Mapk15 (mitogen-activated protein kinase 15): involved in, ISS; IEA; ISO
- Slc22a1 (solute carrier family 22 (organic cation transporter), member 1): involved in, ISO; IEA
- Slc22a2 (solute carrier family 22 (organic cation transporter), member 2): involved in, IEA; ISO
- Slc22a3 (solute carrier family 22 (organic cation transporter), member 3): involved in, IMP (occurs in olfactory bulb; part of neurotransmitter transport; occurs in cortex; occurs in brain; part of neurotransmitter transport) PMID:18513366; ISO; IEA
- Slc6a3: acts upstream of or within, ISO PMID:16024787 | involved in, IMP (occurs in brain) PMID:20858707; ISO; IEA
- Slc6a2 (solute carrier family 6 (neurotransmitter transporter, noradrenalin), member 2): involved in, ISO; IEA
- Slc29a4 (solute carrier family 29 (nucleoside transporters), member 4): involved in, IMP (occurs in brain) PMID:20858707; IMP (has input dopamine; occurs in choroid plexus) PMID:23255610; IEA; ISO

Further genes annotated to more specific terms (2):
Park7, Prkn

GO term: dopamine uptake
The directed movement of dopamine into a cell.
Identifier: GO:0090494
Parent terms: is a catecholamine uptake
Child terms with annotated genes: dopamine uptake involved in synaptic transmission (4)
